Gene list: Retinopathy pigmentary mental retardation
Species: Homo sapiens
Database: Enrichr library Rare Diseases GeneRIF ARCHS4 Predictions
Set type: genes associated with a disease
Resource: https://www.ncbi.nlm.nih.gov/gene/about-generif

Genes (200):
XPO5, CDCA3, ARHGAP11A, OR6R2P, PPWD1, APBB2, RP11-804H8.5, CENPF, USP30, UFSP2, SF3B3, SPEN, BICD2, TICRR, FUBP1, EFCAB7, RP11-399E6.2, CDCA5, UBAP2L, KNTC1, FOXM1, IQCK, NELFCD, CANX, CDK1,
HP1BP3, SEC31A, CDC20, EAF1, DYNC1H1, AC023283.1, CDCA8, TPX2, RANBP2, KIFC1, FANCI, PIP5K1A, RP3-407E4.3, HACD3, ARID4B, ASAP1, PIKFYVE, RP1-96H9.5, NCAPD3, POLR1A, PRPF8, LMNB2, HBS1L, KIF22, GAS2L3,
ECT2, STT3A, CIT, IARS1, CCNA2, PLK1, FNIP1, MARS1, EIF4G1, KIF2C, P3H3, RP11-113D6.10, TUBA1B, PSRC1, COPA, MCM2, TOPBP1, CKAP5, AHCTF1, HLTF, POLE, TKTL1, MRRFP1, KIF24, RIF1,
ENO1, ANKRD13C, SKA2, CDC42BPA, TCF19, SNX25, LRRC37A17P, CKAP2, EXO1, XPO1, NEMP1, RACGAP1, ATAD2, HCFC1, FAM120B, CTPS2, GJD4, TROAP, ATP5F1B, NBPF1, TOMM70, NCAPD2, NUSAP1, CAD, ZNF875,
ZNF695, KIF14, ESPL1, CAPRIN1, HYCC2, ASCC3, RP11-458D21.5, HERC2, MTND6P21, NCAPG2, CBX5, AP002962.1, BUB1, SHCBP1, CCNB1, BRWD1, RFWD3, SMC4, PDXDC2P, MELK, SPAG5, TTK, RNF2, TRRAP, LRRC17,
GCN1, PRKDC, INCENP, ANKRD52, KIF15, NUP188, CCNJ, DDB1, ALG10B, TFAP2C, TASOR2, DDX12P, KIAA1549L, NEK2, HUWE1, KDELR2, UAP1, CSE1L, SRGAP2, NUP98, ODF2, BCLAF1, RP11-93I21.2, HNRNPU, TAB1,
SMPD4, LARP1, IPO9, EMC1, KIF20A, PBK, NUF2, KIF4A, HJURP, CNN3, DEPDC1, MCM4, DICER1, TUBB, BUB1B, RANBP6, ARF4, POMGNT1, IQGAP3, SNRNP200, PCM1, ILF3, SIPA1L3, CIP2A, NSD1,
TMPO, ANLN, ARHGAP19-SLIT1, ASPM, CKAP2L, CCNB2, SEPTIN2, SAMD4A, RP11-22B23.1, NSD2, SMC1A, LYSMD1, NCAPG, CCNF, HS6ST3, SYNE2, KIF23, PCNT, NUP205, TOP2A, WDR62, MKI67, GANAB, PRC1, GPSM2
